Organism: Mus musculus
Source: Alliance of Genome Resources curated wild-type expression
Aspect: anatomical structure

Genes expressed here (12):
- Gjb2 (gap junction protein, beta 2): (TS21, RNA in situ)
- Wif1 (Wnt inhibitory factor 1): (TS21, RNA in situ)
- Cxcl14 (C-X-C motif chemokine ligand 14): (TS21, RNA in situ)
- Mup11 (major urinary protein 11): (TS21, RNA in situ)
- Trpm1 (transient receptor potential cation channel, subfamily M, member 1): (TS21, RNA in situ)
- Dlx1 (distal-less homeobox 1): (TS21, RNA in situ)
- Dsc3 (desmocollin 3): (TS21, RNA in situ)
- Hs3st3b1 (heparan sulfate (glucosamine) 3-O-sulfotransferase 3B1): (TS21, RNA in situ)
- Wnt7a (WNT family member 7A): (TS21, RNA in situ)
- Krt5 (keratin 5): (TS21, RNA in situ)
- Tfap2b (transcription factor AP-2 beta): (TS21, RNA in situ)
- Sostdc1 (sclerostin domain containing 1): (TS21, RNA in situ)

Structure: skin of distal genital tubercle of male
Identifier: EMAPA:29209
Parent terms: is a male reproductive system epithelium; part of distal genital tubercle of male
